ZNF707 (zinc finger protein 707)
Homo sapiens, ChEA3 tissue library, retina

Content: genes co-expressed with the factor in samples of this tissue

Co-expressed genes (300):
SLC39A4, ZNF341, NAGPA, ATP8B3, SNX18P1Y, PRR13P2, ORAI1, CTD-2514C3.1, HERC5, VPS26BP1, ATP6V0CP1, LURAP1, OR2D3, BLOC1S3, AADAC, KLF3P1, PA2G4P4, RPL23AP23, RP11-668G10.2, NFKBID, CIROZ, ICAM4, EXOC3L2, RPL7P14, POLHP1,
DUXAP5, RP11-428G5.7, VN1R34P, SACK1E, ELOCP33, RP11-570L14.1, RP11-169K17.2, NDE1P2, MAGEB10, CTAGE15, HARBI1, APOF, RP11-462B18.1, RP11-8L18.2, RAD51AP1P1, CROCCP2, HMGB1P21, SLIRP-OT1, RP11-485B17.10, FTH1P25, FUT2BP, ABC14-864958H18.2, LRRC69, DOK3, RP11-503N18.5,
AC131263.1, SOCS5P4, ANKRD22, ALKBH2, RP11-467J12.4, LDHBP1, VN1R2, DDX11L9, RPS4XP6, SPDYE15, USP29, RP5-979D14.1, HCRTR1, RP11-339B9.1, CLEC4C, AC002543.2, CDCA4P4, TNFSF12, CTC-830E23.1, AC006987.6, MAP2K4P1, GP5, RPEP3, TEX38, ASS1P12,
MATN3, INCA1, TIPE1, DDX11L16, OSR1, CFL1P3, MDS2, RP11-254B13.4, RP11-157F20.1, AACSP1, EFCAB8, PHOX2B, CLDN14, PES1P2, SPATA31A7, BNIP3P4, APOH, RP11-18O15.1, AC008759.1, CAMKMT, RP11-777B9.4, RP11-777B9.1, UPK2, CIMAP2, GPR3,
FTLP6, CD163L1, ODCP, PNLIPP1, VRTN, RP11-331G2.6, POLR1G, PANO1, AC006116.20, ALG1L2, NPIPB11, RABIF, OR7E59P, CRIPTO3, IL12B, MIOX, MAFF, RP1-228P16.7, UBL5P4, NF1P4, RP11-365F18.3, RRM2P4, MFSD2B, OR1L8, SPACA7,
RPL21P44, SLC25A38P1, AC005086.1, LCK, MRPS36P2, COX5BP3, KRT83, RPS2P44, RP11-139E19.2, THUMPD3P1, CACYBPP1, LYPD8, RP11-114G11.3, IL13, INGX, MTND4P30, SSX13P, IGHVII-20-3, NTF4, EEF2KMT, AC074019.2, RP11-831F12.3, SPATA31G1, DPPA2, OTUD6A,
RP11-358L22.2, LRIG3, RP11-325E5.4, RP11-432M8.18, CLEC1B, B3GNT6, SETP11, NBR2, AC108868.3, RP11-17E4.1, AC073072.1, AC093826.1, RP11-666A1.7, MAP1LC3P, AC073551.1, C8orf74, HMGB3P14, RPS2P45, OR2B6, OR55B1P, TSBP1, MYO7B, OR1J1, CALHM1, LARP1P1,
RP11-224O19.5, GPBAR1, RPUSD4, RP11-34P1.1, RP11-119H12.3, RAD9B, AC007899.3, XRCC6P4, RP4-816N1.8, RAD52, NLRP12, PMS2P11, CTC-280C13.1, NPM1P19, RP11-350G24.2, ERVV-1, SPIN2A, SCB-64M4.1, UBE2L5, OSCAR, AC019084.7, PHACTR2P1, KLHL10, KLRC1, CTB-152G17.4,
TMPRSS11GP, SLC35F3, LLNLR-304A6.2, NF1P6, BNIP3P37, EIF4A2P2, RP4-673D20.3, NBPF21P, RP11-284B18.3, VMAC, KLF17, RP11-787P24.4, TTLL10, NEPNP, MAGEA11, CGA, SPATA31C1, A1CF, HMGN2P46, RP11-293B7.1, TEX56P, CCDC169-SOHLH2, AC018512.1, RP11-477J21.2, RP11-266L9.1,
IGHVII-23-1, KIF13B, RP13-210D15.8, RP4-663N10.2, SPDYE7P, RP11-719K4.7, NPC1L1, KRTAP19-4, OR5B1P, ASB14, RPL36AP10, FCRL6, SPDYC, AC073657.1, RP11-1J11.1, DPEP2, GPR68, RP4-609E1.2, HNRNPA1P37, RPS3AP35, VIL1, PRR9, FAM9B, C11orf40, AC107081.1,
ARGFXP2, HBG1, CTD-2353N24.1, SYNE4, RP11-613H2.1, HSPE1P10, ANP32BP1, AL133244.1, TSGA13, AC019097.7, COX6CP15, NF1P10, MTND3P25, RPL26P31, SLC28A1, RP4-592A1.2, FAM86JP, RP1-241P17.7, OR51I2, AC008850.3, TSPY5P, RP11-438P9.2, SPZ1, CH17-132F21.4, AC007238.1,
RP11-548K12.12, OR4F5, CXADRP3, RP11-74B21.1, MMP13, ACTBP9, RP11-382D8.3, CTD-2014N11.3, RP11-654F3.1, ZNF479, ATP8A2P3, TTC24, OR11H13P, MRPL50P2, TTC4P1, RP11-1072N2.2, RP11-216M21.4, RP13-278H16.2, RP4-775C13.1, SNRPGP12, AWAT1, RP11-526D8.7, LARP7P4, C16orf46, PRAMEF20
